GO term: endolysosome
Species: Drosophila melanogaster
Database: Gene Ontology annotations
Description: An transient hybrid organelle formed by fusion of a late endosome with a lysosome, and in which active degradation takes place.
Identifier: GO:0036019
Parent terms: is a lysosome; is a endosome
Child terms with annotated genes: endolysosome membrane (3)
Aspect: cellular component
Evidence codes: IDA direct assay

Genes annotated directly (1):
- path (pathetic): located in, IDA PMID:26063572

Further genes annotated to more specific terms (3):
CG42638, Trpml, tty
